Organism: Arabidopsis thaliana
Source: Gene Ontology annotations
Aspect: biological process
Evidence codes: IDA direct assay; IEP expression pattern

Genes annotated directly (2):
- TZP (zinc knuckle (CCHC-type) family protein): acts upstream of or within, IDA PMID:29686058; IEP PMID:29686058
- HB23 (homeobox protein 23): acts upstream of or within, IEP PMID:29686058

GO term: DNA-templated transcriptional start site selection
Any process involved in the selection of the specific location within the template strand of a DNA-dependent RNA polymerase promoter for hybridization of the cognate ribonucleotides and formation of first phosphodiester bond within the nascent transcript.
Identifier: GO:0001173
Synonyms: DNA-dependent transcriptional start site selection
Parent terms: is a RNA biosynthetic process; part of DNA-templated transcription initiation
